# syntaxin binding

Organism: Homo sapiens
Source: Harmonizome dataset GO Molecular Function Annotations 2023
Set type: molecular function
Association: gene-molecular function associations from curated gene annotations
Measurement: association by literature curation

Interacting selectively and non-covalently with a syntaxin, a SNAP receptor involved in the docking of synaptic vesicles at the presynaptic zone of a synapse. (Gene Ontology, GO_0019905)

Genes (54):
VPS18, BLOC1S6, STX8, SYT5, UNC13C, STXBP5, UNC13A, SYT17, TMED9, VPS52, NSF, PRRT2, NAPG, SCFD1, ABL1, SNAP29, VAMP2, CACNA1A, STX10, TMED10, BAIAP3, SYT1, LRRK2, SEPTIN9, VAMP3,
NAPA, SNAP23, GOLGA2, SNAP25, SYT8, SYT6, SNPH, SNAP47, STXBP3, STXBP2, STXBP1, VPS54, STXBP5L, STX7, VAMP1, STX16, SYT2, UNC13B, STXBP4, SYT13, SYT10, PTPN2, STX6, ABCA1, SYT15,
DAPK1, RAB11A, VPS11, VAMP8

Link: http://amigo.geneontology.org/amigo/term/GO:0019905
